PRIMAQUINE
Homo sapiens, Harmonizome dataset DGIdb Drug Targets 2026

A N-substituted diamine that is pentane-1,4-diamine substituted by a 6-methoxyquinolin-8-yl group at N(4) position. It is a drug used in the treatment of malaria and Pneumocystis pneumonia. (Chemical Entities of Biological Interest Ontology, CHEBI_8405)

Link: https://dgidb.org/results?searchType=drug&searchTerms=PRIMAQUINE
Set type: drug
Association: protein-drug associations by data aggregation and curation
Measurement: association by data aggregation

Genes (10):
IKBKG CYB5R4 CYB5R1 CYB5R2 CYB5R3 SLCO2B1 E2F1 MAOA G6PD CYP1A2
